Ankrd1 (ankyrin repeat domain 1)
Mus musculus, TFLink, small-scale evidence

Targets (2):
- Myl2 (myosin, light polypeptide 2, regulatory, cardiac, slow): inferred by curator [TRRUST]; PMID 29087512, 9043061
- Nppa (natriuretic peptide type A): inferred by curator [TRRUST]; PMID 29087512, 18273862
